# TG(22:5(4Z,7Z,10Z,13Z,16Z)/16:1(9Z)/20:5(5Z,8Z,11Z,14Z,17Z))

Organism: Homo sapiens
Source: Harmonizome dataset HMDB Metabolites of Enzymes
Set type: metabolite
Association: protein-metabolite associations by manual literature curation
Measurement: association by literature curation

Genes (34):
APOA1, APOA4, APOA5, APOB, APOC3, APOE, CD36, CEL, CES1, CETP, CPT1A, CPT1B, CPT2, DGAT1, DGAT2, LIPA, LIPC, LIPE, LIPF, LIPG, LPL, MGLL, MOGAT1, MOGAT2, MOGAT3,
MTTP, P4HB, PLB1, PNLIP, PNLIPRP1, PNLIPRP2, PNPLA3, PNPLA4, SLC27A1

Link: http://www.hmdb.ca/metabolites/HMDB54977
